PPP2R2A
Homo sapiens, Harmonizome dataset NURSA Protein-Protein Interactions

protein phosphatase 2, regulatory subunit B, alpha. The product of this gene belongs to the phosphatase 2 regulatory subunit B family. Protein phosphatase 2 is one of the four major Ser/Thr phosphatases, and it is implicated in the negative control of cell growth and division. It consists of a common heteromeric core enzyme, which is composed of a catalytic subunit and a constant regulatory subunit, that associates with a variety of regulatory subunits. The B regulatory subunit might modulate substrate selectivity and catalytic activity. This gene encodes an alpha isoform of the regulatory subunit B55 subfamily. Alternatively spliced transcript variants have been described. [provided by RefSeq, Apr 2010] (NCBI Entrez Gene Database, 5520)

Link: http://www.ncbi.nlm.nih.gov/gene/5520
Set type: interacting protein
Association: protein-protein associations by co-occurrence of proteins in complexes recovered using IP-MS
Measurement: protein complex by immuno-precipitation followed by mass spectrometry

Genes (3):
DNAH5, MPO, HLCS
